Organism: Macaca mulatta
Source: Gene Ontology annotations
Aspect: molecular function
Evidence codes: IBA biological aspect of ancestor; IEA electronic annotation

Genes annotated directly (1):
- YRDC (yrdC N6-threonylcarbamoyltransferase domain containing): enables, IBA; IEA

GO term: L-threonylcarbamoyladenylate synthase activity
Catalysis of the reaction: L-threonine + hydrogencarbonate + ATP = L-threonylcarbamoyladenylate + diphosphate + H2O.
Identifier: GO:0061710
Parent terms: is a nucleotidyltransferase activity
